Rubella
Homo sapiens, Enrichr library Rare Diseases AutoRIF Gene Lists

Set type: genes associated with a disease
Resource: https://amp.pharm.mssm.edu/geneshot/

Genes (164):
ABO, ABR, ADA, ADAR, ADM, AFP, AGA, AHR, AIDA, ALB, ANG, APC, APP, ARC, ASB11, ASL, B2M, BAD, BAX, BCR, BOLL, BTN2A1, BTN3A3, C1QBP, C2,
C3, C6, C9, CA2, CAD, CASP3, CASP4, CAST, CD14, CD19, CD1A, CD2, CD209, CD27, CD4, CD40, CD44, CD46, CFP, CIC, COIL, CPD, CPE, CRP, CXCL13,
DAO, DOLK, DPT, DR1, EGF, ERG, F2, FAS, FGR, FRY, FUS, GAL, GALE, GAN, GJB2, GLA, GPI, GPT, HDC, HEXA, HLA-A, HLA-B, HLA-C, HLA-DPA1, HLA-DPB1,
HLA-DQA1, HLA-DQB1, HLA-DRB1, HP, IDS, IFNAR2, IL10, IL10RB, IL12B, IL1B, IL2, IL2RA, IL4, IL4R, IL6, IL7R, INS, INVS, ITCH, KIT, KLHL27, KY, LARS1, LTA, MAL,
MANEA, MARCO, MARS1, MBP, MCC, MECP2, MIA, MICB, MLN, MOG, MSC, NAV1, NNT, NODAL, NRL, NTS, OAS1, PALM, PAX6, PDF, PFAS, PIP, PML, POLE, POMC,
PRKN, PRNT, PVR, RAN, RARB, RELN, REN, RHO, RIGI, RO60, RPE, SARS1, SCD, SCN1A, SCN2A, SMS, SP1, SPR, SRC, SRF, SRI, SRM, STAR, STH, TAP1,
TAP2, TBP, TES, TLE5, TLR3, TLR4, TNF, TOX, TPO, TRIM22, TRIM5, UBC, UBE3A, VIP
